# NHLH2 (nescient helix-loop-helix 2)

Organism: Homo sapiens
Source: ChEA3 tissue library, retina
Content: genes co-expressed with the factor in samples of this tissue

Co-expressed genes (299):
ELAVL4, SLC18A2, POU6F2, KLHL1, CTC-278L1.1, POU4F2, S1PR3, LRRC55, ISL1, HMGCS1, ATOH7, ELAVL2, TFAP2D, NKAIN1, CHRNB3, HMGCR, EBF3, STMN2, RFPL4B, XPR1, SCUBE3, NSG1, FAR2, HEY1, CNR1,
C14orf132, GAP43, ONECUT2, EBF1, FGFBP3, FNDC5, DACH2, KLF7, MSANTD3-TMEFF1, IRX2, SLIT1, RP11-57G22.1, TMEM169, P2RX3, LGR5, TUBA1A, MLLT11, CALM2, CD24, DLX1, SHISA6, RP11-166N6.1, CNTN2, AGPAT4, TOX,
DCX, KLHL14, IPMKP1, SAA3P, RP11-166N6.3, BHMT, CCNA1, RNF10P1, SLC6A2, STX7, ACAT2, SIT1, PLEKHG1, ADCYAP1, NASP, CRABP1, GNAT3, ZFTA, DCC, FSTL4, TMSB15A, RP11-599J14.2, SLIT2, CBLN2, RP11-182J1.14,
RP13-685P2.8, MTND6P21, NAGK, TENM3, LRFN5, KIF5C, NOVA2, TRIM45, MACROH2A2, NDST3, ADAM11, MTCYBP21, GAB2, GNG2, PGM2L1, RP11-420K14.2, FNBP1L, POU2F2, HS3ST5, RNF175, TEKT1, GREB1, CACNG4, FRRS1L, DPYSL5,
WASF1, TAC1, FOXN4, SYT7, SMIM18, PAX6, SEZ6L, SMAD9, ZC2HC1A, BCL7A, SESTD1, TEX26, NUDT11, RAB31, STMN1, PTF1A, NAALAD2, KIAA0408, VANGL2, CD200, TMEM178A, NHLH1, REEP1, DTX4, GLI1,
UBTD2, SPSB4, RP11-551L14.8, MAPK8, SQLE, NUP62CL, GRIA2, RP11-248C1.3, H2BW2, ENKUR, IRS4, SLC38A4, SLC7A3, SP8, TMSB15B, PRSS46P, OLFM1, CHD4, CTD-2335O3.2, DPYSL3, JAKMIP2, KCNE5, RIMS3, SNCA, SCHIP1,
SERTM2, CUX2, CAVIN4, TMEM121B, ZNF804A, MSH5-SAPCD1, ATAT1, FAM131B, ELAVL3, GAL3ST4, CEP41, ZNF711, MARCKSL1, PTPRO, GPR161, ALPK3, RP11-359E7.3, CNIH2, SOX11, FGF9, KCTD16, DNMT3B, ZNF738, MAGEE2, CCL1,
HNRNPA1, KCNMB2, CCDC112, RP11-420K14.3, PRPH, VASH2, CXCR4, INA, COL9A1, TRIM24, NXF4, POU4F3, MEX3A, RASSF10, FXYD6, HMGB3, TUBB, WDR48, NDST4, RP6-24A23.6, CRMP1, MAPK10, PTCH1, COCH, ISLR2,
RP11-474C8.5, TUBB2B, TSTD2, ZHX2, TDRD10, ARHGAP21, DLX2, SOX3, TRIM71, PDE7A, RIT2, ZIC2, SIX3, NEK3, DRP2, ZSCAN9, IGLV7-46, RP3-403A15.5, FIGN, CDH20, MAGED4, RP11-385J1.3, TLE4, SLC4A8, PLEKHA8,
PLEKHG4B, FYN, SDK1, ADAMTS18, HCRT, ASXL3, NPY5R, LRRN3, DYNC1I2, DCAF12L1, ZDHHC11, NWD2, RP11-646I19.1, HNRNPDL, TEX21P, ZIC5, DNAI1, HNRNPA1L2, SPAG17, GTF2IP4, GPR173, RNF144A, MSTN, BNIP3P15, ATL1,
HDAC2, CAMK4, SEPTIN3, RCBTB2, ZBTB39, DCLK1, PBX2, POU4F1, MAGED4B, FGF19, LPAR2, ZNF697, CPNE9, GREB1L, EPHA5, KCNMB4, CPAP, CYP2C8, RP11-483E23.3, ERV3-1, BRINP2, ZNF662, ADGRL2, ZNF117, PLXNC1,
FZD5, HNRNPA3, WSB1, PI4KAP1, ADD2, HCN3, ZNF618, SLITRK5, TEKT2, INSRR, NUP210P3, RP11-712C19.1, CDC7, RBM17, RP11-79D8.2, RAB2B, HMGN2P15, MMRN1, SEMA6A, PTMA, C14orf39, SKIDA1, PKIA, INPP5F
